Organism: Homo sapiens
Source: ChEA3 tissue library, innate immunity
Content: genes co-expressed with the factor in samples of this tissue

Co-expressed genes (300):
BTN2A1 SLC16A10 DSE TLR2 SIK3 B4GALT1 PDE4A LIMK2 SEMA4A NAMPT PNRC1 SAT1 TMEM50A SRGN HCK GK N4BP1 ADGRE1 PDE4DIP MTF1 SLC22A4 CCM2L SLC43A2 DOCK4 RHBDF2
STX11 PILRA NOD2 PPP4R1L SUSD6 HBP1 SESN2 LILRB1 CD300E MCTP1 SLC39A8 TFE3 TNFAIP6 STOM TBC1D30 SAMSN1 ETS2 RFFL IL7R TGIF1 NDST2 TBK1 PLAUR LYN LILRB2
CD44 ADPGK TMEM165 C1QTNF1 GPR141 RNF149 SMPDL3A ZNF319 EREG NFE2L2 PFKFB3 TOM1 PID1 CASP4 GPR84 SEMA4B PDE4B TLE4 UBE2D1 RUNX1 SLC31A2 GRAMD1A IL10RB ABCC1 PAPSS2
CANT1 IER5 ZSWIM4 ZC3H12A CREM NPTN GRINA ABI1 ELL2 CLEC4E HS3ST3B1 FOSL2 FCAR OTUD1 NT5C2 KDM7A PLSCR1 NFKBIA PSTPIP2 GJB2 CH17-472G23.4 COQ10B C3 ARHGEF10L TRPC4AP
FKRP CYTH1 CXCL16 ANPEP GAB2 CC2D1B UBAP1 GNA15 TNFRSF1A SIRPA KLF9 ADAMDEC1 FTH1 MB21D2 AC011515.2 RIPK2 ELL GORAB TLDC2 LAMB3 RHOU C3AR1 SBNO2 COXFA4L3 EPB41L3
PHF1 PPP1R18 CUX1 NFKBIZ A4GALT CHST2 SOD2 JUNB PLAGL2 HIF1A BTG1 USB1 SPPL2A UBE2Z THEMIS2 LRRFIP2 NXF1 MET TRAF3IP2 RP11-686D22.3 TJAP1 ERO1B NFE2L3 TLNRD1 G0S2
NECTIN2 SLC35B3 ARHGEF11 SLC9A8 ADGRE2 IFNAR2 MLKL PSEN1 RELA GSAP MLLT6 IRAK2 DTX2 DNAJB6 CCDC17 RNF19B MYPOP DRAM1 PPTC7 RP11-153M7.1 LILRB3 RNF185 ITGAV MAFG CRTC2
ST3GAL1 PPP3CC OLR1 CXCL3 PNKD NDEL1 LILRA3 DDX60L MMP14 TRIM26 SGMS1 CYLD FNDC3B CARD6 ADAMTS14 SMURF1 CSGALNACT2 CLEC4D TNFAIP3 RILPL2 MBOAT7 FMNL1 OSER1 GCH1 CXCL8
TBC1D9 MAP1LC3A BMP6 ZSWIM8 LATS2 PATL1 IL4R RNF31 PCNX1 RGL1 RP11-111K18.1 NSUN3 SAMTOR TNIP1 PGS1 ELK1 ACSL1 SLC7A7 PLD2 TRIM38 WI2-1896O14.1 SLC41A2 VAV1 IL4I1 RAB5A
SLC7A11 AQP9 VRK2 PTGS2 NINJ1 RP11-779O18.2 NBPF9 BCL6 UBE2D3 ZBTB22 CMAHP ACOT9 ARSB ACSM4 CCL8 BCL3 CD82 CSRNP1 NLRP3 AMBRA1 SLC2A6 PTPN2 IL10RA TP53INP2 MYH11
CD48 BACH1 SPATA2 CEBPB STAT4 CTBS LCP2 RNF175 RSAD2 DCP1A STX3 PPP1R3D FCER1G SQOR ADIPOR1 RIN2 VPS37C NFKB2 TANK GTPBP2 AMPD3 GPSM3 ZNF277 PRDM1 UPK3B
PIK3AP1 TMBIM1 SLC36A4 LRP10 TRPA1 ZMIZ2 LILRB4 VPS9D1 PIK3R5 CXCL1 NBPF8 CIMAP1B NAMPTP1 ZNRF2 ZC3H3 TICAM1 SOCS3 NRBF2 ATG4D DCUN1D3 NAA60 PLK3 ANTXR2 CFAP161 SPATC1

Transcription factor: MXD1 (MAX dimerization protein 1)
